Set: regulation of cell cycle process
Species: Homo sapiens
Database: Harmonizome dataset GO Biological Process Annotations 2023
Description: Any process that modulates a cellular process that is involved in the progression of biochemical and morphological phases and events that occur in a cell during successive cell replication or nuclear replication events. (Gene Ontology, GO_0010564)
Link: http://amigo.geneontology.org/amigo/term/GO_0010564
Set type: biological process
Association: gene-biological process associations from curated gene annotations
Measurement: association by literature curation

Genes (131):
- USP19 (ubiquitin specific peptidase 19)
- FBXO5 (F-box protein 5)
- RCC1 (regulator of chromosome condensation 1)
- PLK3 (polo like kinase 3)
- BORA (BORA aurora kinase A activator)
- CDC42 (cell division cycle 42)
- SMARCA2 (SWI/SNF related BAF chromatin remodeling complex subunit ATPase 2)
- NUGGC (nuclear GTPase, germinal center associated)
- NUDT16 (nudix hydrolase 16)
- MKI67 (marker of proliferation Ki-67)
- PRMT5 (protein arginine methyltransferase 5)
- BECN1 (beclin 1)
- RRP8 (ribosomal RNA processing 8)
- MYO19 (myosin XIX)
- MAP9 (microtubule associated protein 9)
- L3MBTL1 (L3MBTL histone methyl-lysine binding protein 1)
- CALM3 (calmodulin 3)
- DBF4 (DBF4-CDC7 kinase regulatory subunit)
- DCUN1D3 (defective in cullin neddylation 1 domain containing 3)
- KIF13A (kinesin family member 13A)
- KLHL9 (kelch like family member 9)
- DPF1 (double PHD fingers 1)
- KIF2C (kinesin family member 2C)
- OBSL1 (obscurin like cytoskeletal adaptor 1)
- CEP250 (centrosomal protein 250)
- BCL7C (BAF chromatin remodeling complex subunit BCL7C)
- MAGEA5P (MAGE family member A5, pseudogene)
- AURKB (aurora kinase B)
- CUL7 (cullin 7)
- PRC1 (protein regulator of cytokinesis 1)
- ANKK1 (ankyrin repeat and kinase domain containing 1)
- FBXO43 (F-box protein 43)
- ECT2 (epithelial cell transforming 2)
- CDKN2B (cyclin dependent kinase inhibitor 2B)
- PLK1 (polo like kinase 1)
- KIF11 (kinesin family member 11)
- RAB11A (RAB11A, member RAS oncogene family)
- SOX9 (SRY-box transcription factor 9)
- HMGA2 (high mobility group AT-hook 2)
- CEP85 (centrosomal protein 85)
- CUL9 (cullin 9)
- MYBBP1A (MYB binding protein 1a)
- PUM2 (pumilio RNA binding family member 2)
- SMARCD1 (SWI/SNF related BAF chromatin remodeling complex subunit D1)
- PIK3R4 (phosphoinositide-3-kinase regulatory subunit 4)
- AHCTF1 (AT-hook containing transcription factor 1)
- KIF2B (kinesin family member 2B)
- CETN2 (centrin 2)
- SH3GLB1 (SH3 domain containing GRB2 like, endophilin B1)
- ACTL6B (actin like 6B)
- FSD1 (fibronectin type III and SPRY domain containing 1)
- YTHDF2 (YTH N6-methyladenosine RNA binding protein F2)
- SIX3 (SIX homeobox 3)
- CCP110 (centriolar coiled-coil protein 110)
- DAPK3 (death associated protein kinase 3)
- BBS4 (Bardet-Biedl syndrome 4)
- ZFYVE26 (zinc finger FYVE-type containing 26)
- BIN1 (bridging integrator 1)
- BIRC6 (baculoviral IAP repeat containing 6)
- BUB1 (BUB1 mitotic checkpoint serine/threonine kinase)
- DPF2 (double PHD fingers 2)
- PIK3C3 (phosphatidylinositol 3-kinase catalytic subunit type 3)
- SMARCC1 (SWI/SNF related BAF chromatin remodeling complex subunit C1)
- PUM1 (pumilio RNA binding family member 1)
- TXLNG (taxilin gamma)
- CDCA2 (cell division cycle associated 2)
- ZNF207 (zinc finger protein 207)
- SND1 (staphylococcal nuclease and tudor domain containing 1)
- BCL2L1 (BCL2 like 1)
- ATF5 (activating transcription factor 5)
- SMARCD2 (SWI/SNF related BAF chromatin remodeling complex subunit D2)
- RACGAP1 (Rac GTPase activating protein 1)
- AICDA (activation induced cytidine deaminase)
- PIN1 (peptidylprolyl cis/trans isomerase, NIMA-interacting 1)
- TIPIN (TIMELESS interacting protein)
- PRPF40A (pre-mRNA processing factor 40A)
- MARK4 (microtubule affinity regulating kinase 4)
- DBF4B (DBF4B-CDC7 kinase regulatory subunit)
- KIF20A (kinesin family member 20A)
- PHF10 (PHD finger protein 10)
- ENTR1 (endosome associated trafficking regulator 1)
- DPF3 (double PHD fingers 3)
- NEK2 (NIMA related kinase 2)
- E4F1 (E4F transcription factor 1)
- PDXP (pyridoxal phosphatase)
- BCL7A (BAF chromatin remodeling complex subunit BCL7A)
- RAB11FIP3 (RAB11 family interacting protein 3)
- SMARCD3 (SWI/SNF related BAF chromatin remodeling complex subunit D3)
- RAB11FIP4 (RAB11 family interacting protein 4)
- UVRAG (UV radiation resistance associated)
- RPRD1B (regulation of nuclear pre-mRNA domain containing 1B)
- CALM1 (calmodulin 1)
- CALM2 (calmodulin 2)
- CHEK1 (checkpoint kinase 1)
- MCM2 (minichromosome maintenance complex component 2)
- MYC (MYC proto-oncogene, bHLH transcription factor)
- BCL7B (BAF chromatin remodeling complex subunit BCL7B)
- SMARCB1 (SWI/SNF related BAF chromatin remodeling complex subunit B1)
- KIF20B (kinesin family member 20B)
- GIT1 (GIT ArfGAP 1)
- KNSTRN (kinetochore localized astrin (SPAG5) binding protein)
- INSM2 (INSM transcriptional repressor 2)
- SFRP1 (secreted frizzled related protein 1)
- ARID2 (AT-rich interaction domain 2)
- CAV2 (caveolin 2)
- CDC25C (cell division cycle 25C)
- RPL17 (ribosomal protein L17)
- GPER1 (G protein-coupled estrogen receptor 1)
- ARID1B (AT-rich interaction domain 1B)
- APC (APC regulator of Wnt signaling pathway)
- ACTB (actin beta)
- USP51 (ubiquitin specific peptidase 51)
- AURKA (aurora kinase A)
- KLHL21 (kelch like family member 21)
- PKMYT1 (protein kinase, membrane associated tyrosine/threonine 1)
- SMARCC2 (SWI/SNF related BAF chromatin remodeling complex subunit C2)
- PBRM1 (polybromo 1)
- CCDC8 (coiled-coil domain containing 8 subunit of 3M complex)
- CCNL2 (cyclin L2)
- SETD2 (SET domain containing 2, histone lysine methyltransferase)
- SMARCE1 (SWI/SNF related BAF chromatin remodeling complex subunit E1)
- ARID1A (AT-rich interaction domain 1A)
- KLHL13 (kelch like family member 13)
- INSM1 (INSM transcriptional repressor 1)
- BRD7 (bromodomain containing 7)
- SMARCA4 (SWI/SNF related BAF chromatin remodeling complex subunit ATPase 4)
- SPAG5 (sperm associated antigen 5)
- ACTL6A (actin like 6A)
- AURKC (aurora kinase C)
- CTNNB1 (catenin beta 1)
- FLCN (folliculin)
